Breast Feeding
Homo sapiens, Enrichr library PhenGenI Association 2021

Set type: genes mapped to variants associated with a trait
Resource: https://www.ncbi.nlm.nih.gov/gap/phegeni

Genes (13):
FBN2, KIT, LINC00290, ZCCHC2, SLC27A6, PDGFRA, PHLPP1, PHF11, RPL12P10, TMEM181, CELF2, RNA5SP173, SNORD93
